# Dappap

Organism: Caenorhabditis elegans
Source: WormBase anatomy annotations

Embryonic cell of pedigree Dappap.

Genes expressed here (3):
- fkh-2 (Forkhead box protein fkh-2): WBPaper00004461
- pha-1 (F-box domain-containing protein;FTH domain-containing protein): WBPaper00002047
- hlh-1 (Myoblast determination protein 1 homolog): WBPaper00002044

Identifier: WBbt:0006320
Parent terms: is a body wall muscle cell from D lineage; is a embryonic cell; is a DML muscle
